alphav-beta3 integrin-IGF-1-IGF1R complex
Gallus gallus, Gene Ontology annotations

A protein complex that consists of an alphav-beta3 integrin complex bound to insulin-like growth factor-1 (IGF-1) and type I insulin-like growth factor receptor (IGF1R). IGF1R is a heterotetramer that consists of two alpha-subunits and two beta-subunits.

Identifier: GO:0035867
Parent terms: is a plasma membrane protein complex
Aspect: cellular component
Evidence codes: IEA electronic annotation

Genes annotated directly: part of, IEA (4):
IGF1, IGF1R, ITGAV, ITGB3
